# ULK2 (unc-51 like autophagy activating kinase 2)

Organism: Homo sapiens
Source: KEA3, BioGRID 2021 library
Content: binding partners from BioGRID

Interacting proteins (23):
- ATG14 (autophagy related 14)
- DIXDC1 (DIX domain containing 1)
- NASP (nuclear autoantigenic sperm protein)
- SETDB1 (SET domain bifurcated histone lysine methyltransferase 1)
- DUXAP9 (double homeobox A pseudogene 9)
- TNPO1 (transportin 1)
- LNX1 (ligand of numb-protein X 1)
- ULK1 (unc-51 like autophagy activating kinase 1)
- SEC16A (SEC16 homolog A, endoplasmic reticulum export factor)
- GABARAP (GABA type A receptor-associated protein)
- CBX6 (chromobox 6)
- ZNF32 (zinc finger protein 32)
- SREBF2 (sterol regulatory element binding transcription factor 2)
- PSMD14 (proteasome 26S subunit, non-ATPase 14)
- RB1CC1 (RB1 inducible coiled-coil 1)
- SQSTM1 (sequestosome 1)
- LUC7L2 (LUC7 like 2, pre-mRNA splicing factor)
- SYNGAP1 (synaptic Ras GTPase activating protein 1)
- ATG13 (autophagy related 13)
- POLA2 (DNA polymerase alpha 2, accessory subunit)
- KIF14 (kinesin family member 14)
- RPTOR (regulatory associated protein of MTOR complex 1)
- GABARAPL2 (GABA type A receptor associated protein like 2)
